GO term: GTP cyclohydrolase I activity
Species: Dictyostelium discoideum
Database: Gene Ontology annotations
Description: Catalysis of the reaction: GTP + H2O = 7,8-dihydroneopterin 3'-triphosphate + formate + H+.
Identifier: GO:0003934
Parent terms: is a GTP cyclohydrolase activity
Aspect: molecular function
Evidence codes: IBA biological aspect of ancestor; IDA direct assay; IEA electronic annotation

Genes annotated directly (1):
- gchA (GTP cyclohydrolase I): enables, IDA PMID:16527408; IDA PMID:8660315; IDA PMID:8870645; IEA; 1 more
